Organism: Homo sapiens
Source: Enrichr library GTEx Tissues V8 2023
Set type: genes expressed above or below average in a tissue or tissue sample
Resource: https://gtexportal.org/home/

Up-regulated or higher (100):
A2M, ACVRL1, ADAMTS8, ADGRF5, ADGRL2, AGER, ARAP3, ARSI, BCL6B, BMP5, BMPR2, C20orf202, CALCRL, CASS4, CCDC102B, CD274, CDH5, CLEC1A, COL6A5, COL6A6, COX4I2, DOCK4, DOCK6, EFCC1, EMP2,
EPAS1, ESM1, FAM162B, FCN3, FGFR4, FMO2, FOLR1, FUT1, GALNT18, GBP4, GGTLC1, GIMAP8, GPC3, GPRC5A, GRK5, HECW2, HGF, HIGD1B, HTR3C, HYAL2, ICAM1, IL15RA, IL33R, IL7R, INMT,
KCNS3, LAMC3, LRRN4, LTK, LUM, MACF1, MS4A15, MSR1, NCKAP5, NDNF, NKD2, OLR1, PAG1, PALD1, PCDH12, PCDH17, PECAM1, PHEX, PIEZO2, PLEKHH2, PODXL, PTGIR, PTPRB, RAMP3, RASIP1,
RBMS2, RGCC, RSPO4, RTKN2, SFTA2, SH2D3C, SHROOM4, SLC6A4, SLCO2A1, SLIT2, STARD8, TAL1, TBX2, TBX4, TCF21, TEK, TFEC, TFPI, TMEM100, TMEM74B, TRPC6, VEGFD, VIPR1, WNT2, WNT3A

Gene list: Lung Male 60-69
